cardiac endothelial to mesenchymal transition
Gallus gallus, Gene Ontology annotations

A transition where a cardiac endothelial cell loses apical/basolateral polarity, severs intercellular adhesive junctions, degrades basement membrane components and becomes a migratory mesenchymal cell. Endocardial cells (specialized endothelial cells that line the heart) undergo EndMT, and give rise to mesenchymal cells necessary for proper heart development. EndMT, specifically generates valve progenitor cells that give rise to the mitral and tricuspid valves. EndMT also contributes to endocardial cushion formation, as well as to generation of cardiac fibroblasts and smooth muscle cells, but not cardiac myocytes.

Identifier: GO:0140074
Synonyms: EndMT; EndoMT
Parent terms: is a mesenchymal cell differentiation
Aspect: biological process
Evidence codes: IEA electronic annotation

Genes annotated directly (1):
- SEMA3C (semaphorin 3C): involved in, IEA
